Organism: Xenopus laevis
Source: Gene Ontology annotations
Aspect: cellular component
Evidence codes: IDA direct assay; IEA electronic annotation

Genes annotated directly (2):
- tubg1.L (tubulin gamma 1 L homeolog): part of, IDA PMID:32538784; IEA
- tubg1.S (tubulin gamma 1 S homeolog): part of, IEA

Further genes annotated to more specific terms (1):
- mzt1.S (mitotic spindle organizing protein 1 S homeolog)

GO term: gamma-tubulin complex
A multiprotein complex composed of gamma-tubulin and other non-tubulin proteins. Gamma-tubulin complexes are localized to microtubule organizing centers, and play an important role in the nucleation of microtubules. The number and complexity of non-tubulin proteins associated with these complexes varies between species.
Identifier: GO:0000930
Parent terms: is a protein-containing complex; part of microtubule organizing center
Child terms with annotated genes: gamma-tubulin ring complex (1)
